microRNA set: Tmem214
Species: Mus musculus
Database: miEAA, miRTarBase mature

microRNAs (1):
- mmu-let-7b-5p
